GO term: structural constituent of cytoskeleton
Species: Drosophila melanogaster
Database: Gene Ontology annotations
Description: The action of a molecule that contributes to the structural integrity of a cytoskeletal structure.
Identifier: GO:0005200
Parent terms: is a structural molecule activity
Aspect: molecular function
Evidence codes: IBA biological aspect of ancestor; IDA direct assay; IEA electronic annotation; IMP mutant phenotype; ISS sequence or structural similarity; NAS non-traceable author statement

Genes annotated directly (20):
- betaTub56D (beta-Tubulin at 56D): enables, IDA PMID:10790333; IEA; IBA
- Arpc1 (Actin-related protein 2/3 complex, subunit 1): enables, ISS PMID:11854308
- rhea (rhea): enables, IEA
- betaTub97EF (beta-Tubulin at 97EF): enables, IEA; IBA; ISS PMID:6329853
- Strn-Mlck (Stretchin-Mlck): enables, ISS PMID:10891286
- LamC (Lamin C): enables, IMP PMID:20702563; IBA; IEA
- Grip75 (Grip75): enables, NAS PMID:10562286
- alphaTub85E (alpha-Tubulin at 85E): enables, IDA PMID:2295363; IEA; IBA
- Lam (Lamin): enables, IMP PMID:9166402; IBA; IEA
- Arpc3B (Actin-related protein 2/3 complex, subunit 3B): enables, ISS PMID:11854308
- Arp3 (Actin-related protein 3): enables, ISS PMID:11854308
- beta-Spec (beta Spectrin): enables, IEA
- betaTub65B (beta-Tubulin at 65B): enables, IDA PMID:29084803; IEA; IBA
- Arp2 (Actin-related protein 2): enables, ISS PMID:11854308
- Arpc2 (Actin-related protein 2/3 complex, subunit 2): enables, ISS PMID:11854308
- Arpc4 (Actin-related protein 2/3 complex, subunit 4): enables, ISS PMID:11854308
- Arpc3A (Actin-related protein 2/3 complex, subunit 3A): enables, ISS PMID:11854308
- Arpc5 (Actin-related protein 2/3 complex, subunit 5): enables, ISS PMID:11854308
- betaTub60D (beta-Tubulin at 60D): enables, IDA PMID:10790333; IEA; IBA
- Jupiter (jupiter): enables, IDA PMID:16518797

Genes annotated directly: enables, IBA (9):
Act42A, Act57B, Act5C, Act79B, Act87E, Act88F, Arp10, Arp53D, yuri

Genes annotated directly: enables, IEA; IBA (5):
alphaTub67C betaTub85D alphaTub84B alphaTub84D CG7794

Genes annotated directly: enables, ISS (4):
- CG17450 (uncharacterized protein)
- CG32819 (uncharacterized protein)
- CG32820 (uncharacterized protein)
- CG3085 (uncharacterized protein)
